GO term: mannitol dehydrogenase activity
Species: Arabidopsis thaliana
Database: Gene Ontology annotations
Description: Catalysis of the reaction: D-mannitol + NAD+ = D-mannose + H+ + NADH.
Identifier: GO:0046029
Parent terms: is a oxidoreductase activity, acting on the CH-OH group of donors, NAD or NADP as acceptor; is a hexitol dehydrogenase activity
Aspect: molecular function
Evidence codes: IDA direct assay

Shown not to apply (1):
- ELI3-2 (cinnamyl alcohol dehydrogenase 8): enables, IDA PMID:11038530
